Relations of Homo sapiens BAG5 in MSigDB transcription factor motif sets, through Pathway Commons

BAG5 has its expression controlled by ESRRA.